Organism: Mus musculus
Source: miEAA, miRTarBase mature

microRNAs (14):
- mmu-let-7b-5p
- mmu-miR-1195
- mmu-miR-140-5p
- mmu-miR-17-5p
- mmu-miR-181a-5p
- mmu-miR-3089-5p
- mmu-miR-324-3p
- mmu-miR-362-5p
- mmu-miR-425-5p
- mmu-miR-5135
- mmu-miR-665-3p
- mmu-miR-706
- mmu-miR-804
- mmu-miR-9-5p

microRNA set: Tor1aip2
